# Attenuation of retinal blood vessels

Organism: Homo sapiens
Source: DisGeNET, all sources
Class: Finding

Score 0.1 to 0.3 (41):
ABCA4, CNGA3, GGCX, GNAT2, HLA-A, IDH3B, NTRK2, PDE6A, PDE6C, PDE6G, PDE6H, RDH5, PRPH2, RGR, RHO, RLBP1, ROM1, RPGR, RPE65, SCN8A, USH2A, CLRN1, BEST1, TOPORS, ATF6,
SNRNP200, AIPL1, FSCN2, RTTN, IFT172, CNGB3, RPGRIP1, NMNAT1, USP45, TTC8, ZNF513, CFAP418, EYS, CERKL, PCARE, PRCD

UMLS: C3278975
